SNRPD3 (Homo sapiens): relations recorded in curated interaction databases

SNRPD3 interacts with AAR2 (BioGRID) [PMID 28515276]; ABCC6 (BioGRID) [PMID 29704455]; ACE2 (BioGRID) [PMID 36057605]; ACTA1 (IntAct) [PMID 26184334]; AIMP1 (BioGRID) [PMID 26344197]; AIRE (BioGRID) [PMID 20085707]; AKAP7 (BioGRID) [PMID 33961781]; ANLN (BioGRID) [PMID 31586073]; AQR (IntAct/BioGRID) [PMID 28502770, 33961781]; ARIH2 (BioGRID) [PMID 31253590]; ARMC7 (IntAct) [PMID 33509932]; ASXL2 (BioGRID) [PMID 36180891]; ATF1 (BioGRID) [PMID 29884807]; ATXN1 (IntAct) [PMID 32814053]; ATXN2 (IntAct) [PMID 26184334]; ATXN2L (IntAct) [PMID 26184334]; ATXN3 (BioGRID) [PMID 30455355]; BAG1 (BioGRID) [PMID 34428256]; BANF1 (BioGRID) [PMID 19759913]; BAP1 (BioGRID) [PMID 35446349]; BCAS2 (IntAct) [PMID 28502770]; BIRC3 (BioGRID) [PMID 30948266]; BRCA1 (BioGRID) [PMID 26831064]; BRD4 (BioGRID) [PMID 35987950]; BTF3 (BioGRID) [PMID 33644029].
SNRPD3 interacts with BUD13 (IntAct) [PMID 33509932]; BUD31 (IntAct) [PMID 28502770]; BZW1 (BioGRID) [PMID 35831314]; C1QBP (IntAct) [PMID 26184334]; CAND1 (IntAct/BioGRID) [PMID 21145461]; CAPZB (BioGRID) [PMID 35271311]; CASC3 (IntAct) [PMID 28502770]; CASP8 (BioGRID) [PMID 21988832]; CAST (BioGRID) [PMID 35831314]; CCND2 (BioGRID) [PMID 27371349]; CD2BP2 (BioGRID) [PMID 28561026, 33961781]; CD81 (BioGRID) [PMID 23463506]; CDC40 (IntAct/BioGRID) [PMID 28502770, 33961781]; CDC5L (IntAct/BioGRID) [PMID 11101529, 20467437, 28502770, 33509932, 35831314]; CDK7 (BioGRID) [PMID 36042349]; CEP250 (BioGRID) [PMID 23443559]; CEP76 (BioGRID) [PMID 23443559]; CFAP20 (IntAct/BioGRID) [PMID 27173435]; CFTR (IntAct) [PMID 31324722]; CHCHD3 (BioGRID) [PMID 22939629]; CHD4 (BioGRID) [PMID 28977666]; CHERP (BioGRID/HPRD) [PMID 12234937, 35831314]; CHMP4C (BioGRID) [PMID 31586073]; CIC (BioGRID) [PMID 29844126]; CIT (BioGRID) [PMID 31586073].
SNRPD3 interacts with CLNS1A (IntAct/BioGRID) [PMID 11713266, 18984161, 19520849, 21081503, 21988832, 22365833 and 4 more]; CMTR2 (BioGRID) [PMID 33961781]; COPRS (BioGRID) [PMID 33961781]; COPS5 (IntAct/BioGRID) [PMID 21145461]; CPSF6 (BioGRID) [PMID 35271311]; CRB1 (IntAct) [PMID 26184334]; CRBN (BioGRID) [PMID 26990986]; CRIPT (IntAct) [PMID 33509932]; CRNKL1 (IntAct) [PMID 28502770, 33509932]; CRY1 (BioGRID) [PMID 21988832]; CUL1 (IntAct/BioGRID) [PMID 21145461]; CUL2 (IntAct/BioGRID) [PMID 21145461]; CUL3 (IntAct/BioGRID) [PMID 21145461]; CUL4A (IntAct/BioGRID) [PMID 21145461]; CUL4B (IntAct/BioGRID) [PMID 21145461, 28225217]; CUL5 (IntAct/BioGRID) [PMID 21145461]; CUL7 (BioGRID) [PMID 24711643]; CWC15 (IntAct/BioGRID) [PMID 28502770, 33509932, 35831314]; CWC22 (IntAct) [PMID 28502770, 33509932]; CWC27 (IntAct) [PMID 33509932]; CWF19L2 (BioGRID) [PMID 33961781]; CYLD (BioGRID) [PMID 27591049]; DCP1B (IntAct) [PMID 26184334]; DCPS (BioGRID) [PMID 29478914]; DCUN1D1 (IntAct/BioGRID) [PMID 21145461].
SNRPD3 interacts with DDRGK1 (BioGRID) [PMID 32807901]; DDX20 (BioGRID/HPRD) [PMID 10601333]; DDX23 (BioGRID) [PMID 33961781]; DDX39B (BioGRID) [PMID 35831314]; DDX41 (IntAct) [PMID 25920683]; DDX46 (BioGRID) [PMID 35831314]; DDX6 (IntAct) [PMID 26184334]; DHX15 (BioGRID/HPRD) [PMID 12234937, 15146077, 35831314]; DHX16 (IntAct) [PMID 33509932]; DHX35 (BioGRID) [PMID 33961781]; DHX38 (BioGRID) [PMID 26344197]; DHX8 (IntAct) [PMID 28502770]; DHX9 (IntAct) [PMID 26184334]; DNAJC8 (BioGRID/HPRD) [PMID 12234937, 35831314]; DYNC1H1 (BioGRID) [PMID 35831314]; E2F1 (BIND) [PMID 12808131]; E2F4 (BioGRID) [PMID 35253629]; EAPP (BioGRID) [PMID 28561026, 33961781]; ECT2 (BioGRID) [PMID 31586073]; EDC3 (IntAct) [PMID 26184334]; EED (BioGRID) [PMID 24457600]; EFTUD2 (IntAct/BioGRID) [PMID 22939629, 28502770, 28515276, 33509932]; EIF4A3 (IntAct/BioGRID) [PMID 23084401, 28502770]; EIF4B (BioGRID) [PMID 29228324]; EIF4ENIF1 (IntAct) [PMID 26184334].
SNRPD3 interacts with ELAVL1 (BioGRID) [PMID 19322201]; EPB41L1 (BioGRID) [PMID 33961781]; EPB41L3 (BioGRID) [PMID 33961781]; ERH (IntAct/DIP) [PMID 23236152]; ESR1 (BioGRID) [PMID 23403292]; ESR2 (BioGRID) [PMID 29509190]; EWSR1 (BioGRID) [PMID 29884807]; EZH2 (BioGRID) [PMID 24457600]; FANCD2 (BioGRID) [PMID 31180492]; FARP1 (BioGRID) [PMID 33961781]; FBP1 (BioGRID) [PMID 32041737]; FBXW10 (HPRD) [PMID 12065586]; FBXW7 (BioGRID) [PMID 33658012]; FGF11 (BioGRID) [PMID 28027390]; FN1 (IntAct/BioGRID) [PMID 19738201]; FOLR1 (BioGRID) [PMID 34185411]; FUS (IntAct/BioGRID) [PMID 27460707, 29884807]; FXR2 (IntAct) [PMID 26184334]; FZR1 (BioGRID) [PMID 33306668]; G3BP1 (IntAct) [PMID 26184334]; G3BP2 (IntAct) [PMID 26184334]; GABARAP (IntAct) [PMID 20562859]; GABARAPL1 (IntAct) [PMID 20562859]; GABARAPL2 (IntAct) [PMID 20562859]; GATA2 (IntAct/BioGRID) [PMID 30021884].
SNRPD3 interacts with GCN1 (BioGRID) [PMID 35831314]; GEMIN2 (DIP/HPRD) [PMID 11389857, 26828962]; GEMIN4 (IntAct) [PMID 10725331]; GEMIN5 (IntAct/BioGRID/HPRD) [PMID 11714716, 26496610, 33961781, 35831314]; GEMIN6 (BIND/IntAct/DIP) [PMID 11748230, 15939020]; GEMIN7 (BIND) [PMID 12065586]; GEMIN8 (BioGRID) [PMID 33961781]; GPATCH1 (BioGRID) [PMID 33961781]; GPKOW (IntAct) [PMID 33509932]; H2AC4 (BioGRID) [PMID 27248496]; H2AC8 (BioGRID) [PMID 27248496]; H2BC3 (BioGRID) [PMID 27248496]; H3C1 (BioGRID) [PMID 26527279]; H3C10 (BioGRID) [PMID 26527279]; H3C11 (BioGRID) [PMID 26527279]; H3C12 (BioGRID) [PMID 26527279]; H3C2 (BioGRID) [PMID 26527279]; H3C3 (BioGRID) [PMID 26527279]; H3C4 (BioGRID) [PMID 26527279]; H3C6 (BioGRID) [PMID 26527279]; H3C7 (BioGRID) [PMID 26527279]; H3C8 (BioGRID) [PMID 26527279]; H4C1 (BioGRID) [PMID 27248496, 30804502]; H4C11 (BioGRID) [PMID 27248496, 30804502]; H4C12 (BioGRID) [PMID 27248496, 30804502].
SNRPD3 interacts with H4C13 (BioGRID) [PMID 27248496, 30804502]; H4C14 (BioGRID) [PMID 27248496, 30804502]; H4C15 (BioGRID) [PMID 27248496, 30804502]; H4C16 (BioGRID) [PMID 27248496, 30804502]; H4C2 (BioGRID) [PMID 27248496, 30804502]; H4C3 (BioGRID) [PMID 27248496, 30804502]; H4C4 (BioGRID) [PMID 27248496, 30804502]; H4C5 (BioGRID) [PMID 27248496, 30804502]; H4C6 (BioGRID) [PMID 27248496, 30804502]; H4C8 (BioGRID) [PMID 27248496, 30804502]; H4C9 (BioGRID) [PMID 27248496, 30804502]; HBS1L (HPRD) [PMID 12234937]; HDAC6 (BioGRID) [PMID 35676659]; HDLBP (BioGRID) [PMID 36244648]; HEXIM1 (BioGRID) [PMID 29845934]; HEY1 (BioGRID) [PMID 27129302]; HMG20B (BioGRID) [PMID 35831314]; HNF4A (BIND) [PMID 14988562]; HNRNPA1 (IntAct/BioGRID) [PMID 22446626, 34079125]; HNRNPH1 (IntAct/BioGRID) [PMID 26184334, 26760575]; HNRNPM (BioGRID) [PMID 22939629]; HNRNPR (BioGRID) [PMID 26344197]; HSPA1A (BioGRID) [PMID 32687490]; HSPA1B (BioGRID) [PMID 32687490]; HSPA5 (BioGRID) [PMID 35831314, 36042349].
SNRPD3 interacts with HSPA7 (BioGRID) [PMID 32687490]; HSPA8 (BioGRID) [PMID 32687490, 35831314]; HSPD1 (BioGRID/HPRD) [PMID 12234937, 35831314]; HUWE1 (BioGRID) [PMID 25147182]; ICAM1 (BioGRID) [PMID 23463506]; IFIT1 (IntAct/BioGRID) [PMID 21642987]; IFIT2 (IntAct/BioGRID) [PMID 21642987]; IFIT3 (IntAct/BioGRID) [PMID 21642987]; IFITM3 (HPRD) [PMID 12234937]; IGSF8 (BioGRID) [PMID 23463506]; IL12RB1 (IntAct/BioGRID) [PMID 21988832]; IL7R (BioGRID) [PMID 23151878]; ILF2 (BioGRID) [PMID 35831314]; ISY1 (BioGRID) [PMID 33961781]; ITFG1 (BioGRID) [PMID 25437307]; ITGA4 (BioGRID) [PMID 22623428]; IVNS1ABP (IntAct) [PMID 26184334]; JUN (IntAct) [PMID 25609649]; KAT6A (BioGRID) [PMID 36180891]; KIF11 (IntAct/BioGRID) [PMID 26496610]; KIF14 (BioGRID) [PMID 31586073]; KIF20A (BioGRID) [PMID 31586073]; KIF23 (BioGRID) [PMID 31586073]; LARP7 (BioGRID) [PMID 26725010, 29845934]; LCTL (IntAct) [PMID 26184334].
SNRPD3 interacts with LGALS1 (BioGRID) [PMID 35831314]; LGALS3 (BioGRID) [PMID 35831314]; LINC-PINT (IntAct) [PMID 30367041]; LMNA (BioGRID) [PMID 25948554]; LOXL2 (BioGRID) [PMID 31409639]; LRRK2 (IntAct) [PMID 31046837]; LSM1 (BioGRID) [PMID 22939629]; LSM10 (BioGRID) [PMID 33961781]; LSM11 (BioGRID) [PMID 33961781]; LSM12 (IntAct) [PMID 26184334]; LSM14A (IntAct) [PMID 26184334]; LSM14B (IntAct) [PMID 26184334]; LSM2 (IntAct/BioGRID) [PMID 26184334, 26344197]; LSM3 (BIND/IntAct/BioGRID/HPRD) [PMID 15231747, 22365833, 26344197, 32296183]; LSM4 (BioGRID) [PMID 33961781]; LSM5 (BioGRID) [PMID 33961781]; LSM6 (BioGRID) [PMID 26344197]; LSM7 (BIND/IntAct/BioGRID/HPRD) [PMID 15231747, 21988832, 22365833, 26344197]; LSM8 (BioGRID) [PMID 33961781]; LUC7L (BioGRID) [PMID 26344197]; LUC7L2 (BioGRID) [PMID 26344197]; MAGOH (IntAct/BioGRID) [PMID 23084401]; MAGOHB (IntAct) [PMID 28502770]; MAP1LC3A (IntAct) [PMID 20562859]; MAP1LC3B (IntAct) [PMID 20562859].
SNRPD3 interacts with MAPT (IntAct) [PMID 35063084]; MAX (BIND) [PMID 12808131]; MBD5 (BioGRID) [PMID 36180891]; MBD6 (BioGRID) [PMID 36180891]; MCM2 (BioGRID) [PMID 25963833]; MCRIP1 (IntAct) [PMID 26184334]; MCRIP2 (IntAct) [PMID 26184334]; MEPCE (BioGRID) [PMID 17643375, 29845934, 33961781]; METTL14 (IntAct/BioGRID) [PMID 29507755]; METTL3 (IntAct/BioGRID) [PMID 29507755]; MRPL18 (DIP) [PMID 23236152]; MYC (BIND/BioGRID) [PMID 12808131, 29467282, 35013218, 36424410]; MYCN (BioGRID) [PMID 35013218]; MYH4 (IntAct) [PMID 26184334]; NAA40 (BioGRID) [PMID 33916271]; NCBP2 (IntAct) [PMID 32960270]; NECTIN4 (DIP) [PMID 23236152]; NEK4 (IntAct/BioGRID) [PMID 25798074]; NHLRC2 (BioGRID) [PMID 31594818]; NOS2 (BioGRID) [PMID 23438482]; NR1I3 (IntAct/BioGRID) [PMID 21988832]; NR2C2 (BioGRID) [PMID 30463901]; NRG1 (HPRD) [PMID 12234937]; NTAQ1 (IntAct/BioGRID) [PMID 32296183]; NUFIP2 (IntAct) [PMID 26184334].
SNRPD3 interacts with NUPR1 (BioGRID) [PMID 32780723]; OBSL1 (BioGRID) [PMID 24711643]; PABPC1 (IntAct/BioGRID) [PMID 22939629, 26184334, 35831314]; PABPC3 (IntAct) [PMID 26184334]; PABPC4 (IntAct) [PMID 26184334]; PAGE4 (BioGRID) [PMID 32698014]; PAN2 (BioGRID) [PMID 23398456]; PATL1 (IntAct) [PMID 26184334]; PAXBP1 (BioGRID) [PMID 33961781]; PAXIP1 (BioGRID) [PMID 22990118]; PDCD7 (BioGRID/HPRD) [PMID 15146077, 33961781]; PHACTR4 (BioGRID) [PMID 22863883]; PHB1 (BioGRID) [PMID 27025967]; PHF5A (IntAct/BioGRID/HPRD) [PMID 12234937, 33509932, 35831314]; PIH1D1 (BioGRID) [PMID 28515276]; PIN4 (DIP) [PMID 23236152]; PLEKHA4 (BioGRID) [PMID 31091453]; PLRG1 (IntAct/BioGRID) [PMID 28502770, 33509932, 35831314]; POC5 (IntAct) [PMID 35709258]; POLR2A (BioGRID) [PMID 29884807]; PPIE (BioGRID) [PMID 33961781]; PPIL1 (IntAct) [PMID 28502770]; PPIL2 (IntAct) [PMID 33509932]; PPP1CA (BioGRID) [PMID 35831314]; PPT1 (BioGRID) [PMID 26217791].
SNRPD3 interacts with PRC1 (BioGRID) [PMID 31586073]; PREP (BioGRID) [PMID 35831314]; PRKAB2 (IntAct) [PMID 24625528]; PRKCI (BioGRID) [PMID 35831314]; PRKDC (BioGRID) [PMID 35831314]; PRKN (BioGRID) [PMID 35256949]; PRKRIP1 (IntAct/BioGRID) [PMID 28502770, 35831314]; PRMT1 (BioGRID) [PMID 35831314]; PRMT5 (BioGRID/HPRD) [PMID 11713266, 33961781, 35831314]; PRPF19 (IntAct/BioGRID) [PMID 28502770, 35831314]; PRPF3 (BioGRID) [PMID 26344197, 33961781]; PRPF31 (IntAct/BioGRID) [PMID 26184334, 27173435, 33961781, 35831314]; PRPF4 (BioGRID) [PMID 33961781]; PRPF6 (BioGRID) [PMID 22939629, 33961781]; PRPF8 (IntAct/BioGRID) [PMID 22939629, 26344197, 28502770, 28515276, 33509932, 33961781 and 1 more]; PSMB1 (BioGRID) [PMID 35831314]; PUF60 (BioGRID) [PMID 35831314]; RAB27A (IntAct/BioGRID) [PMID 30833792]; RAB5A (IntAct/BioGRID) [PMID 31980649]; RAD51 (BioGRID) [PMID 34768043]; RAF1 (BioGRID) [PMID 36244648]; RAN (IntAct) [PMID 29748336]; RBL1 (BioGRID) [PMID 21988832]; RBM17 (BioGRID/HPRD) [PMID 12234937, 35831314]; RBM22 (IntAct) [PMID 28502770].
SNRPD3 interacts with RBM39 (BioGRID) [PMID 28302793, 35271311]; RBM42 (BioGRID) [PMID 35271311]; RBM45 (IntAct/BioGRID) [PMID 26979993]; RBM48 (IntAct) [PMID 33509932]; RBM8A (IntAct) [PMID 28502770]; RBMX (IntAct/BioGRID) [PMID 26184334, 35831314]; RBMX2 (IntAct) [PMID 33509932]; RC3H1 (BioGRID) [PMID 26170170]; RC3H2 (BioGRID) [PMID 30209976]; RCC2 (BioGRID) [PMID 26344197]; RECQL4 (BioGRID) [PMID 29229926]; RELA (BioGRID) [PMID 22863883]; REST (BioGRID) [PMID 27976729]; RIOK1 (BioGRID) [PMID 33961781]; RNF113A (IntAct/BioGRID) [PMID 33509932, 35819319]; RNF2 (BioGRID) [PMID 24457600]; RNF4 (BioGRID) [PMID 32521226]; RNPC3 (BioGRID) [PMID 33961781]; RNU11 (BioGRID) [PMID 15146077]; RNU12 (BioGRID) [PMID 15146077]; RPL29 (IntAct) [PMID 26184334]; RPLP0 (IntAct) [PMID 26184334]; RPS18 (IntAct) [PMID 26184334]; RPS27L (BioGRID) [PMID 22939629]; RPS3 (IntAct) [PMID 26184334].
SNRPD3 interacts with SART1 (BioGRID) [PMID 22939629, 26344197]; SART3 (BioGRID) [PMID 33961781]; SCNM1 (IntAct) [PMID 33509932]; SF3A1 (BioGRID/HPRD) [PMID 12234937, 35831314]; SF3A2 (IntAct/BioGRID/HPRD) [PMID 12234937, 17332742, 33961781, 35831314]; SF3A3 (BioGRID) [PMID 26344197, 35831314]; SF3B1 (IntAct/BioGRID/HPRD) [PMID 12234937, 15146077, 22939629, 26344197, 33509932, 35831314]; SF3B2 (IntAct/BioGRID) [PMID 22939629, 33509932, 33961781, 35831314]; SF3B3 (IntAct/BioGRID/HPRD) [PMID 12234937, 26344197, 33509932, 35831314]; SF3B4 (IntAct/BioGRID/HPRD) [PMID 12234937, 33509932, 35831314]; SF3B5 (IntAct/BioGRID/HPRD) [PMID 12234937, 33509932, 35831314]; SF3B6 (IntAct/BioGRID/HPRD) [PMID 12234937, 15146077, 33509932, 35831314]; SFPQ (IntAct) [PMID 26184334]; SLC7A6OS (BioGRID) [PMID 28561026]; SLU7 (IntAct) [PMID 28502770]; SMARCAD1 (BioGRID) [PMID 26344197]; SMN1 (IntAct/BioGRID/HPRD) [PMID 9323129, 10556282, 10851237, 11135666]; SMN2 (IntAct/BioGRID/HPRD) [PMID 9323129, 10556282, 10851237, 11135666]; SMNDC1 (BioGRID/HPRD) [PMID 12234937, 35831314]; SMURF1 (BioGRID) [PMID 23184937]; SNCA (BioGRID) [PMID 36634849]; SNIP1 (IntAct/BioGRID) [PMID 30404004, 33509932]; SNRNP200 (IntAct/BioGRID) [PMID 22939629, 26344197, 28502770, 33509932, 33961781]; SNRNP25 (HPRD) [PMID 15146077]; SNRNP35 (BioGRID/HPRD) [PMID 15146077, 33961781].
SNRPD3 interacts with SNRNP40 (IntAct/BioGRID) [PMID 28502770, 33509932, 37689310]; SNRNP48 (BioGRID) [PMID 33961781]; SNRNP70 (IntAct/DIP/BioGRID) [PMID 19325628, 22939629, 26344197, 26828962, 28514442, 29802200 and 2 more]; SNRPA (BioGRID) [PMID 33961781, 35271311, 35831314]; SNRPA1 (IntAct/BioGRID/HPRD) [PMID 12234937, 26186194, 28502770, 28514442, 33961781, 35831314]; SNRPB (BIND/IntAct/DIP/BioGRID/HPRD) [PMID 10025403, 10322216, 12234937, 18984161, 19325628, 21516107 and 9 more]; SNRPB2 (IntAct/BioGRID/HPRD) [PMID 12234937, 28502770, 30021884, 33961781, 35831314]; SNRPC (IntAct/DIP/BioGRID) [PMID 19325628, 29884807, 33961781, 35271311]; SNRPD1 (IntAct/DIP/BioGRID/HPRD) [PMID 12234937, 15146077, 18984161, 19325628, 21516107, 22939629 and 6 more]; SNRPD2 (IntAct/DIP/BioGRID/HPRD) [PMID 12234937, 15146077, 18984161, 19325628, 21516107, 22939629 and 7 more]; SNRPE (BIND/IntAct/DIP/BioGRID/HPRD) [PMID 9417867, 12234937, 15146077, 18984161, 19325628, 21516107 and 7 more]; SNRPF (IntAct/DIP/BioGRID/HPRD) [PMID 15146077, 18984161, 19325628, 21516107, 26344197, 26828962 and 5 more]; SNRPG (BIND/IntAct/DIP/BioGRID/HPRD) [PMID 9417867, 12234937, 15146077, 18984161, 19325628, 21516107 and 6 more]; SNRPGP15 (IntAct) [PMID 28514442]; SNRPN (BIND/IntAct/BioGRID) [PMID 9417867, 28514442, 33961781]; SNUPN (BioGRID) [PMID 33961781]; SNW1 (IntAct/BioGRID) [PMID 20467437, 28502770, 33509932, 33961781]; SPC25 (BioGRID) [PMID 35831314]; SPDL1 (BioGRID) [PMID 30258100]; SREK1 (BioGRID/HPRD) [PMID 14559993]; SRPK1 (IntAct/BioGRID) [PMID 30021884, 33961781]; SRRM1 (IntAct/BioGRID) [PMID 16159877, 33509932, 35831314]; SRRM2 (IntAct/BioGRID) [PMID 16159877, 28502770, 33509932]; SRSF1 (BioGRID/HPRD) [PMID 12234937, 35831314]; SRSF2 (BioGRID) [PMID 35831314].
SNRPD3 interacts with SRSF7 (BioGRID/HPRD) [PMID 15146077, 35831314]; SSB (BioGRID) [PMID 35271311, 35831314]; SSR4 (BioGRID) [PMID 22939629]; STRAP (IntAct/BioGRID/HPRD) [PMID 15848170, 35831314]; STXBP2 (HPRD) [PMID 11748230]; SUZ12 (BioGRID) [PMID 24457600]; SYF2 (IntAct) [PMID 28502770]; TAF1 (BIND) [PMID 12808131]; TAF15 (BioGRID) [PMID 29884807]; TAF6 (BioGRID) [PMID 35831314]; TGS1 (BioGRID) [PMID 33961781]; TIPARP (BioGRID) [PMID 35439318]; TOE1 (BioGRID) [PMID 33961781]; TOP2A (BioGRID) [PMID 35831314]; TP53 (BioGRID) [PMID 23443559]; TRAP1 (HPRD) [PMID 12234937]; TRDMT1 (IntAct/BioGRID) [PMID 21988832]; TRIM25 (BioGRID) [PMID 29117863]; TRIM67 (BioGRID) [PMID 36215168]; TSSC4 (BioGRID) [PMID 28561026, 33961781]; TUT1 (BioGRID) [PMID 33961781]; TXNDC5 (BioGRID) [PMID 35831314]; TXNL4A (BioGRID) [PMID 33961781]; U2AF2 (BioGRID) [PMID 35831314]; U2SURP (BioGRID/HPRD) [PMID 12234937, 35831314].
SNRPD3 interacts with UBE2M (BioGRID) [PMID 28581483]; UBL4A (BioGRID) [PMID 23246001]; UBL5 (IntAct) [PMID 25092792]; UFL1 (BioGRID) [PMID 32807901]; UNC93B1 (IntAct/BioGRID) [PMID 30833792]; VCAM1 (IntAct) [PMID 22623428]; VIRMA (BioGRID) [PMID 29507755]; WBP4 (BioGRID) [PMID 33961781]; WDR5 (BioGRID) [PMID 33022573]; WDR77 (IntAct/BioGRID/HPRD) [PMID 11756452, 28977470, 33961781, 35831314]; WDR83 (BioGRID) [PMID 33961781]; WWOX (BioGRID) [PMID 24550385]; WWP2 (BioGRID) [PMID 31048545]; XAB2 (IntAct/BioGRID) [PMID 28502770, 33961781]; YBX1 (IntAct/BioGRID/HPRD) [PMID 15146077, 26184334, 35831314]; YBX3 (IntAct) [PMID 26184334]; YWHAZ (BioGRID) [PMID 29530978]; ZBTB1 (BioGRID) [PMID 24657165]; ZBTB2 (BioGRID) [PMID 33301849]; ZC3H18 (IntAct/BioGRID) [PMID 29298432]; ZGPAT (BioGRID) [PMID 28878014]; ZMAT5 (BioGRID) [PMID 33961781]; ZNF131 (BioGRID) [PMID 26841866]; ZRANB1 (BioGRID) [PMID 35944360]; ZRSR2 (BioGRID/HPRD) [PMID 15146077, 33961781].
SNRPD3 is in a complex with ACIN1 (CORUM) [PMID 12226669]; ALYREF (CORUM) [PMID 11991638, 12226669]; AQR (CORUM) [PMID 11991638, 12226669]; BCAS2 (CORUM) [PMID 11101529, 12226669]; BUD13 (IntAct/CORUM) [PMID 12226669, 14681455, 30765414, 31744343]; BUD31 (CORUM) [PMID 12226669]; BZW1 (CORUM) [PMID 11101529]; CACTIN (CORUM) [PMID 11991638, 12226669]; CD2BP2 (CORUM) [PMID 12226669]; CDC40 (CORUM) [PMID 11991638, 12226669]; CDC5L (CORUM) [PMID 11101529, 11991638, 12226669]; CDK12 (CORUM) [PMID 12226669]; CFAP20 (CORUM) [PMID 12226669]; CHERP (CORUM) [PMID 12234937]; CIRBP (CORUM) [PMID 12226669]; CLNS1A (CORUM) [PMID 11713266]; CPSF6 (CORUM) [PMID 12226669]; CRNKL1 (CORUM) [PMID 11991638, 12226669]; CTNNBL1 (CORUM) [PMID 12226669]; CWC15 (CORUM) [PMID 11101529, 11991638, 12226669]; CWC22 (CORUM) [PMID 11991638, 12226669]; CWC27 (CORUM) [PMID 11991638]; DDX17 (CORUM) [PMID 12226669]; DDX20 (CORUM) [PMID 10601333, 11748230, 17178713]; DDX23 (IntAct/CORUM) [PMID 11991638, 12226669, 14681455, 26912367, 30765414, 30975767].
SNRPD3 is in a complex with DDX39B (CORUM) [PMID 12226669]; DDX3X (CORUM) [PMID 12226669]; DDX41 (CORUM) [PMID 11991638, 12226669]; DDX46 (IntAct/CORUM) [PMID 12226669, 12234937, 14681455, 30765414, 31744343]; DDX5 (CORUM) [PMID 11991638, 12226669]; DHX15 (CORUM) [PMID 12226669, 12234937, 15146077]; DHX16 (CORUM) [PMID 12226669]; DHX35 (CORUM) [PMID 11991638]; DHX38 (CORUM) [PMID 11991638, 12226669]; DHX8 (CORUM) [PMID 11991638, 12226669]; DHX9 (CORUM) [PMID 12226669]; DNAJC8 (CORUM) [PMID 12226669, 12234937]; DYNC1H1 (CORUM) [PMID 11101529]; EFTUD2 (IntAct/CORUM) [PMID 11991638, 12226669, 14681455, 26912367, 30765414, 30975767]; EIF4A3 (CORUM) [PMID 11991638, 12226669]; ESS2 (CORUM) [PMID 11991638, 12226669]; FRG1 (CORUM) [PMID 11991638]; GCN1 (CORUM) [PMID 11101529]; GEMIN2 (CORUM) [PMID 9323129, 10601333, 11522829, 11748230, 17178713]; GEMIN4 (CORUM) [PMID 11522829, 11748230, 17178713]; GEMIN5 (CORUM) [PMID 11748230, 17178713]; GEMIN6 (CORUM) [PMID 11748230, 17178713]; GEMIN7 (CORUM) [PMID 11748230, 17178713]; GEMIN8 (CORUM) [PMID 17178713]; GPATCH1 (CORUM) [PMID 11991638].
SNRPD3 is in a complex with HMG20B (CORUM) [PMID 12234937]; HNRNPA1 (CORUM) [PMID 11991638]; HNRNPA2B1 (CORUM) [PMID 11991638]; HNRNPA3 (CORUM) [PMID 11991638]; HNRNPC (CORUM) [PMID 11991638]; HNRNPF (CORUM) [PMID 11991638]; HNRNPH1 (CORUM) [PMID 11991638]; HNRNPK (CORUM) [PMID 11991638]; HNRNPM (CORUM) [PMID 11991638]; HNRNPR (CORUM) [PMID 11991638]; HNRNPU (CORUM) [PMID 11991638]; HSPA8 (CORUM) [PMID 11101529]; HSPD1 (CORUM) [PMID 12234937]; HTATSF1 (IntAct/CORUM) [PMID 12226669, 14681455, 30765414, 31744343]; IGF2BP3 (CORUM) [PMID 12226669]; IK (CORUM) [PMID 12226669]; ILF2 (CORUM) [PMID 11101529]; ISY1 (CORUM) [PMID 11991638, 12226669]; LGALS1 (CORUM) [PMID 11522829]; LGALS3 (CORUM) [PMID 11522829]; LSM10 (IntAct/CORUM) [PMID 12975319, 14681455, 15526162, 31819999, 32029631]; LSM11 (IntAct/CORUM) [PMID 12975319, 14681455, 15526162, 31819999, 32029631]; LSM2 (IntAct/CORUM) [PMID 11991638, 12226669, 14681455, 26912367, 30765414, 30975767]; LSM3 (IntAct/CORUM) [PMID 11991638, 12226669, 14681455, 26912367, 30765414, 30975767]; LSM4 (IntAct/CORUM) [PMID 12226669, 14681455, 26912367, 30765414, 30975767].
SNRPD3 is in a complex with LSM5 (IntAct) [PMID 14681455, 26912367, 30765414, 30975767]; LSM6 (IntAct/CORUM) [PMID 12226669, 14681455, 26912367, 30765414, 30975767]; LSM7 (IntAct/CORUM) [PMID 12226669, 14681455, 26912367, 30765414, 30975767]; LSM8 (IntAct) [PMID 14681455, 26912367, 30765414, 30975767]; LUC7L3 (CORUM) [PMID 12226669]; MAGOH (CORUM) [PMID 11991638, 12226669]; MFAP1 (CORUM) [PMID 12226669]; MOV10 (CORUM) [PMID 12226669]; MTREX (CORUM) [PMID 11991638, 12226669]; NCBP1 (CORUM) [PMID 12226669]; NCBP2 (CORUM) [PMID 12226669]; NUDT21 (CORUM) [PMID 12226669]; PABPC1 (CORUM) [PMID 11991638, 12226669]; PAXBP1 (CORUM) [PMID 12226669]; PDCD7 (CORUM) [PMID 15146077]; PHF5A (IntAct/CORUM) [PMID 12234937, 14681455, 30765414, 31744343]; PLRG1 (CORUM) [PMID 11101529, 11991638, 12226669]; PNN (CORUM) [PMID 11991638]; PPIE (CORUM) [PMID 11991638, 12226669]; PPIH (CORUM) [PMID 12226669]; PPIL1 (CORUM) [PMID 11991638, 12226669]; PPIL2 (CORUM) [PMID 12226669]; PPIL3 (CORUM) [PMID 11991638, 12226669]; PPM1D (CORUM) [PMID 11101529]; PPM1G (CORUM) [PMID 12226669].
SNRPD3 is in a complex with PPP1CA (CORUM) [PMID 11101529]; PPWD1 (CORUM) [PMID 11991638, 12226669]; PRKDC (CORUM) [PMID 11101529]; PRKRIP1 (CORUM) [PMID 15146077]; PRMT5 (CORUM) [PMID 11713266]; PRP4K (CORUM) [PMID 11991638, 12226669]; PRPF18 (CORUM) [PMID 12226669]; PRPF19 (CORUM) [PMID 11101529, 11991638, 12226669]; PRPF3 (CORUM) [PMID 12226669]; PRPF31 (IntAct/CORUM) [PMID 12226669, 14681455, 26912367, 30765414, 30975767]; PRPF4 (IntAct/CORUM) [PMID 12226669, 14681455, 26912367, 30765414, 30975767]; PRPF40A (CORUM) [PMID 12226669]; PRPF6 (IntAct/CORUM) [PMID 11991638, 12226669, 14681455, 26912367, 30765414, 30975767]; PRPF8 (IntAct/CORUM) [PMID 11991638, 12226669, 14681455, 15146077, 26912367, 30765414 and 1 more]; PUF60 (CORUM) [PMID 12226669, 12234937]; RALY (CORUM) [PMID 11991638]; RBM15 (CORUM) [PMID 12226669]; RBM17 (CORUM) [PMID 12226669, 12234937]; RBM22 (CORUM) [PMID 11991638, 12226669]; RBM25 (CORUM) [PMID 12226669]; RBM39 (CORUM) [PMID 12226669]; RBM42 (IntAct) [PMID 14681455, 26912367, 30765414, 30975767]; RBM8A (CORUM) [PMID 11991638, 12226669]; RBMX (CORUM) [PMID 11101529, 11991638]; RBMX2 (IntAct) [PMID 14681455, 30765414, 31744343].
SNRPD3 is in a complex with RNPC3 (CORUM) [PMID 15146077]; RNPS1 (CORUM) [PMID 12226669]; SART1 (IntAct/CORUM) [PMID 11991638, 12226669, 14681455, 26912367, 30765414, 30975767]; SCAF8 (CORUM) [PMID 11101529]; SF1 (CORUM) [PMID 12226669]; SF3A1 (IntAct/CORUM) [PMID 11991638, 12226669, 12234937, 14681455, 30765414, 31744343]; SF3A2 (IntAct/CORUM) [PMID 11991638, 12226669, 12234937, 14681455, 30765414, 31744343]; SF3A3 (IntAct/CORUM) [PMID 11991638, 12226669, 12234937, 14681455, 30765414, 31744343]; SF3B1 (IntAct/CORUM) [PMID 11101529, 11991638, 12226669, 12234937, 14681455, 15146077 and 2 more]; SF3B2 (IntAct/CORUM) [PMID 11101529, 11991638, 12226669, 12234937, 14681455, 15146077 and 2 more]; SF3B3 (IntAct/CORUM) [PMID 11991638, 12226669, 12234937, 14681455, 15146077, 30765414 and 1 more]; SF3B4 (IntAct/CORUM) [PMID 11101529, 12226669, 12234937, 14681455, 15146077, 30765414 and 1 more]; SF3B5 (IntAct/CORUM) [PMID 12234937, 14681455, 15146077, 30765414, 31744343]; SF3B6 (IntAct/CORUM) [PMID 12226669, 12234937, 14681455, 15146077, 30765414, 31744343]; SFI1 (CORUM) [PMID 11101529]; SFPQ (CORUM) [PMID 11101529]; SLU7 (CORUM) [PMID 11991638, 12226669]; SMN1 (CORUM) [PMID 9323129, 10601333, 11522829, 17178713]; SMN2 (CORUM) [PMID 9323129, 10601333, 11522829, 17178713]; SMNDC1 (CORUM) [PMID 12226669, 12234937]; SMU1 (CORUM) [PMID 12226669]; SNIP1 (IntAct) [PMID 14681455, 30765414, 31744343]; SNRNP200 (IntAct/CORUM) [PMID 11991638, 12226669, 14681455, 26912367, 30765414, 30975767]; SNRNP25 (CORUM) [PMID 15146077]; SNRNP27 (IntAct/CORUM) [PMID 12226669, 14681455, 26912367, 30765414, 30975767].
SNRPD3 is in a complex with SNRNP35 (CORUM) [PMID 15146077]; SNRNP40 (IntAct/CORUM) [PMID 11991638, 12226669, 14681455, 26912367, 30765414, 30975767]; SNRNP48 (CORUM) [PMID 15146077]; SNRNP70 (IntAct/CORUM) [PMID 12226669, 14681455, 21113136, 30765414, 33677607]; SNRPA (IntAct/CORUM) [PMID 11101529, 11748230, 12226669, 14681455, 21113136, 26912367 and 3 more]; SNRPA1 (IntAct/CORUM) [PMID 11101529, 11991638, 12226669, 12234937, 14681455, 30765414 and 1 more]; SNRPB (IntAct/CORUM) [PMID 9323129, 10601333, 11713266, 11748230, 11991638, 12226669 and 15 more]; SNRPB2 (IntAct/CORUM) [PMID 11991638, 12226669, 12234937, 14681455, 30765414, 31744343]; SNRPC (IntAct/CORUM) [PMID 12226669, 14681455, 21113136, 30765414, 33677607]; SNRPD1 (IntAct/CORUM) [PMID 9323129, 10601333, 11101529, 11522829, 11713266, 11748230 and 13 more]; SNRPD2 (IntAct/CORUM) [PMID 9323129, 10601333, 11101529, 11522829, 11713266, 11748230 and 13 more]; SNRPE (IntAct/CORUM) [PMID 9323129, 10601333, 11713266, 11748230, 11991638, 12226669 and 15 more]; SNRPF (IntAct/CORUM) [PMID 10601333, 11713266, 11748230, 11991638, 12226669, 12234937 and 14 more]; SNRPG (IntAct/CORUM) [PMID 10601333, 11713266, 11748230, 11991638, 12226669, 12234937 and 14 more]; SNRPN (CORUM) [PMID 11748230]; SNU13 (IntAct/CORUM) [PMID 12226669, 14681455, 26912367, 30765414, 30975767]; SNW1 (CORUM) [PMID 11991638, 12226669]; SPEN (CORUM) [PMID 12226669]; SRRM1 (CORUM) [PMID 11101529, 11991638, 12226669]; SRRM2 (CORUM) [PMID 11991638, 12226669]; SRRT (CORUM) [PMID 12226669]; SRSF1 (CORUM) [PMID 11101529, 11991638, 12226669, 12234937]; SRSF11 (CORUM) [PMID 12226669]; SRSF2 (CORUM) [PMID 11101529, 12226669]; SRSF3 (CORUM) [PMID 12226669].
SNRPD3 is in a complex with SRSF4 (CORUM) [PMID 12226669]; SRSF5 (CORUM) [PMID 12226669]; SRSF6 (CORUM) [PMID 12226669]; SRSF7 (CORUM) [PMID 12226669, 15146077]; SRSF9 (CORUM) [PMID 12226669]; STRAP (CORUM) [PMID 17178713]; SYF2 (CORUM) [PMID 11991638, 12226669]; SYNCRIP (CORUM) [PMID 11991638]; TCERG1 (CORUM) [PMID 12226669]; TCF4 (CORUM) [PMID 11101529]; TFIP11 (CORUM) [PMID 11991638, 12226669]; THOC1 (CORUM) [PMID 12226669]; THOC2 (CORUM) [PMID 12226669]; THOC3 (CORUM) [PMID 12226669]; THOC5 (CORUM) [PMID 12226669]; THOC6 (CORUM) [PMID 12226669]; THOC7 (CORUM) [PMID 12226669]; TOE1 (CORUM) [PMID 15146077]; TOP2A (CORUM) [PMID 11101529]; TRA2B (CORUM) [PMID 12226669]; TRAP1 (CORUM) [PMID 12234937]; TRIR (CORUM) [PMID 12226669]; TXNL4A (IntAct/CORUM) [PMID 12226669, 14681455, 26912367, 30765414, 30975767]; U2AF1 (CORUM) [PMID 11991638, 12226669, 12234937]; U2AF2 (CORUM) [PMID 12226669, 12234937].
SNRPD3 is in a complex with U2SURP (CORUM) [PMID 12226669, 12234937]; USP39 (IntAct/CORUM) [PMID 12226669, 14681455, 26912367, 30765414, 30975767]; VIRMA (CORUM) [PMID 12226669]; WBP11 (CORUM) [PMID 12226669]; WDR83 (CORUM) [PMID 11991638]; WTAP (CORUM) [PMID 12226669]; XAB2 (CORUM) [PMID 11991638, 12226669]; YBX1 (CORUM) [PMID 15146077]; ZCCHC8 (CORUM) [PMID 11991638]; ZCRB1 (CORUM) [PMID 15146077]; ZMAT5 (CORUM) [PMID 15146077]; ZNF207 (CORUM) [PMID 12226669]; ZRSR2 (CORUM) [PMID 15146077].